Organism: Homo sapiens
Source: Alliance of Genome Resources disease annotations
Evidence codes: IAGP association of genotype and phenotype; IEA electronic annotation; IEP expression pattern; IMP mutant phenotype

Associated genes (19):
- VPS54 (VPS54 subunit of GARP complex): implicated via orthology, IEA based on scat (Dme)
- ALS2 (alsin Rho guanine nucleotide exchange factor ALS2): implicated, IAGP
- RHOT1 (ras homolog family member T1): implicated via orthology, IEA based on Rhot1 (Mmu)
- NOS1 (nitric oxide synthase 1): marker, IEP PMID:12200626
- DCTN1 (dynactin subunit 1): implicated via orthology, IEA based on DCTN1-p150 (Dme)
- GSTT1 (glutathione S-transferase theta 1): implicated, IAGP PMID:10215103
- TARDBP (TAR DNA binding protein): implicated, IAGP PMID:18288693
- VAPA (VAMP associated protein A): implicated via orthology, IEA based on Vap33 (Dme)
- CHCHD10 (coiled-coil-helix-coiled-coil-helix domain containing 10): implicated via orthology, IEA based on chchd10 (Dre)
- SOD1 (superoxide dismutase 1): implicated, IMP PMID:11717358
- HTRA2 (HtrA serine peptidase 2): implicated, IMP PMID:22976834
- KIF5A (kinesin family member 5A): implicated via orthology, IEA based on Khc (Dme)
- AIF1 (allograft inflammatory factor 1): marker via orthology, IEA based on Aif1 (Rno)
- MT3 (metallothionein 3): implicated via orthology, IEA based on Mt3 (Rno)
- VAPB (VAMP associated protein B and C): implicated via orthology, IEA based on Vap33 (Dme)
- WRAP53 (WD repeat containing antisense to TP53): implicated via orthology, IEA based on WDR79 (Dme)
- KIF5C (kinesin family member 5C): implicated via orthology, IEA based on Khc (Dme)
- KIF5B (kinesin family member 5B): implicated via orthology, IEA based on Khc (Dme)
- VWA1 (von Willebrand factor A domain containing 1): implicated via orthology, IEA based on vwa1 (Dre)

Further genes annotated to more specific terms (178):
ADARB1 ALS2CL ANG ANKRD1 ANXA11 ANXA7 AOX1 APOE AQP4 AR ASAH1 ATP13A2 ATP13A3 ATP13A4 ATP13A5 ATP7A ATP7B ATXN2 ATXN2L BAG3 BCL2L1 BICD1 BICD2 BPTF BSCL2
C3 C5AR1 C9orf72 CCR2 CCS CHCHD2 CHCHD2P9 CHMP2A CHMP2B COQ7 CRYAA CRYAB DDX20 DES DLL1 DLL4 DNAJB2 DPP6 DYNC1H1 EIF2AK2 EMILIN1 EPG5 EPO ERBB4 EWSR1
FBXO38 FIG4 FUS GARS1 GDNF GEMIN2 GOLT1A GOLT1B GOT1 GRN GSK3A GSK3B GSTO1 GSTO2 HDAC4 HEXB HMGB1 HNRNPA1 HSPB1 HSPB3 HSPB8 IGF1R IGF2R IGHMBP2 ITIH4
ITPR2 JAG1 JAG2 KCNJ10 KDR KEAP1 KIF1B KIF20A LCN2 LRP12 LRRK2 MAP4 MATR3 MMP1 MMP2 MMP9 MSI1 MSI2 MSTN MT-ND6 MTHFR MTREX NARS1 NEFH NEFL
NEFM NEK1 NEK8 NEK9 NFE2L2 NR1D1 NR1D2 NRG1 OPTN PCDHA10 PFN1 PFN4 PGF PLEKHG5 PON2 PON3 PPARGC1A PRPH PSMB1 PSMC4 PSMC5 PTGS2 PTPRZ1 RARA RCC1
REEP1 RTN2 SARM1 SERPINF1 SETX SIGMAR1 SLC11A2 SLC1A2 SLC52A1 SLC52A2 SLC52A3 SLC5A7 SMN1 SMN2 SNCG SOD2 SORD SPG11 SPTAN1 SPTLC1 SQSTM1 STMN2 SYT13 TAF15 TBK1
TFAM TIA1 TIAL1 TRPM7 TRPV4 TUBA1A TUBA1B TUBA1C TUBA3C TUBA3D TUBA3E TUBA4A TUBA8 TUBAL3 TXNRD1 UBA1 UBQLN1 UBQLN2 UBQLN3 UBQLN4 UNC13A VCP VDR VEGFA VRK1
WARS1 YARS1 ZNF106

Disease: motor neuron disease
A neurodegenerative disease that is located in the motor neurons.
Identifier: DOID:231
Synonyms: familial motor neuron disease; Lower Motor Neuron Disease; motor neuron diseases; Motor System Disease; Motor System Diseases; secondary motor neuron disease
Parent terms: is a neurodegenerative disease; is a neuromuscular disease
Child terms with annotated genes: infection-induced acute-onset axonal neuropathy (1); multisystem proteinopathy (1); spinal muscular atrophy (54); progressive bulbar palsy (3); MOTOR NEURON ATROPHY (143)
